# Intracranial Subdural Hematoma

Organism: Rattus norvegicus
Source: Rat Genome Database disease ontology annotations
Evidence codes: IEP expression pattern; IMP mutant phenotype; ISO sequence orthology

Accumulation of blood in the SUBDURAL SPACE over the CEREBRAL HEMISPHERE.

Genes annotated directly (3):
- Gp6 (glycoprotein 6): exacerbates, ISO PMID:21258336
- Mdm2 (MDM2 proto-oncogene): treatment, IMP PMID:34334113
- Zeb2 (zinc finger E-box binding homeobox 2): IEP PMID:34334113 | treatment, IMP PMID:34334113

Identifier: DOID:9003292
Synonyms: cranial subdural hematoma; intracranial subdural hematomas; traumatic intracranial subdural hematoma
Parent terms: is a Subdural Hematoma
